# NatC complex (GO:0031417)

Organism: Homo sapiens
Source: miEAA, GO Annotations indirect mature

microRNAs (66):
hsa-miR-378g, hsa-miR-486-3p, hsa-miR-330-5p, hsa-miR-1285-3p, hsa-miR-6499-3p, hsa-miR-93-5p, hsa-miR-6860, hsa-miR-550b-2-5p, hsa-miR-6798-5p, hsa-let-7i-5p, hsa-miR-455-3p, hsa-miR-122b-3p, hsa-miR-101-3p, hsa-miR-203a-3p, hsa-let-7e-5p, hsa-miR-590-3p, hsa-miR-371b-5p, hsa-let-7f-5p, hsa-miR-502-3p, hsa-miR-3689d, hsa-miR-183-5p, hsa-miR-4486, hsa-miR-3664-5p, hsa-let-7g-5p, hsa-miR-1915-3p,
hsa-let-7c-5p, hsa-miR-5189-5p, hsa-let-7d-5p, hsa-miR-2053, hsa-miR-4257, hsa-miR-326, hsa-miR-548c-3p, hsa-miR-15b-5p, hsa-let-7b-5p, hsa-miR-98-5p, hsa-miR-500a-3p, hsa-miR-6510-3p, hsa-miR-4458, hsa-let-7a-5p, hsa-miR-21-5p, hsa-miR-4666a-3p, hsa-miR-3187-5p, hsa-miR-6516-5p, hsa-miR-6807-5p, hsa-miR-612, hsa-miR-3120-5p, hsa-miR-2467-3p, hsa-miR-372-5p, hsa-miR-6851-5p, hsa-miR-569,
hsa-miR-296-3p, hsa-miR-130b-3p, hsa-miR-377-5p, hsa-miR-6086, hsa-miR-6888-3p, hsa-miR-373-5p, hsa-miR-144-3p, hsa-miR-501-3p, hsa-miR-4500, hsa-miR-4802-5p, hsa-miR-6804-3p, hsa-miR-6805-5p, hsa-miR-21-3p, hsa-miR-371a-5p, hsa-miR-6764-5p, hsa-miR-616-5p
